Gene list: adhesion of symbiont to host
Species: Homo sapiens
Database: Harmonizome dataset GO Biological Process Annotations
Description: The attachment of a symbiont to its host via adhesion molecules, general stickiness etc., either directly or indirectly. The host is defined as the larger of the organisms involved in a symbiotic interaction. (Gene Ontology, GO_0044406)
Link: http://amigo.geneontology.org/amigo/term/GO:0044406
Set type: biological process
Association: gene-biological process associations from curated gene annotations
Measurement: association by literature curation

Genes (11):
- GAS6 (growth arrest specific 6)
- LRRC15 (leucine rich repeat containing 15)
- ACE2 (angiotensin converting enzyme 2)
- CLEC4M (C-type lectin domain family 4 member M)
- ICAM1 (intercellular adhesion molecule 1)
- NECTIN2 (nectin cell adhesion molecule 2)
- CD81 (CD81 molecule)
- HSP90AB1 (heat shock protein 90 alpha family class B member 1)
- SCARB1 (scavenger receptor class B member 1)
- CD209 (CD209 molecule)
- GBP2 (guanylate binding protein 2)
